Organism: Homo sapiens
Source: Harmonizome dataset HMDB Metabolites of Enzymes
Set type: metabolite
Association: protein-metabolite associations by manual literature curation
Measurement: association by literature curation

Genes (34):
APOA1, APOA4, APOA5, APOB, APOC3, APOE, CD36, CEL, CES1, CETP, CPT1A, CPT1B, CPT2, DGAT1, DGAT2, LIPA, LIPC, LIPE, LIPF, LIPG, LPL, MGLL, MOGAT1, MOGAT2, MOGAT3,
MTTP, P4HB, PLB1, PNLIP, PNLIPRP1, PNLIPRP2, PNPLA3, PNPLA4, SLC27A1

Gene set: TG(18:1(9Z)/18:3(9Z,12Z,15Z)/18:3(9Z,12Z,15Z))
Link: http://www.hmdb.ca/metabolites/HMDB50174
